Organism: Danio rerio
Source: ZFIN single-gene phenotypes, by affected structure or process
Aspect: zebrafish anatomy

Genes whose perturbation gives this phenotype (1):
- gja1b (gap junction protein alpha 1b): (decreased length) gja1b<tl28d/+> ZDB-PUB-160430-1

Phenotype: vertebra 11
Vertebra that is posteriorly adjacent to vertebra 10.
Identifier: ZFA:0005354
Parent terms: is a non-Weberian precaudal vertebra
